MAP3K4 (Homo sapiens): relations recorded in curated interaction databases

MAP3K4 interacts with ACTA2 (BioGRID) [PMID 33961781]; ACTB (BioGRID) [PMID 33961781, 35271311]; ACTBL2 (IntAct/BioGRID) [PMID 28514442, 33961781]; ACTG1 (BioGRID) [PMID 35271311]; AIFM1 (BioGRID) [PMID 35366894]; ALK (BioGRID) [PMID 14968112]; ANXA2 (IntAct/HPRD) [PMID 15601262, 15881658]; AP4E1 (IntAct/BioGRID) [PMID 26496610]; AXIN1 (BioGRID/HPRD) [PMID 15262978, 17726008]; BAG3 (IntAct/BioGRID) [PMID 26496610]; BAG6 (IntAct/BioGRID) [PMID 26496610]; BOP1 (IntAct/BioGRID) [PMID 30021884]; BPNT1 (BioGRID) [PMID 35271311]; BTK (IntAct/BioGRID) [PMID 28514442, 33961781]; BUB1B (HPRD) [PMID 9482735]; CCNF (BioGRID) [PMID 36114006]; CCT8L2 (BioGRID) [PMID 33961781]; CDC16 (BioGRID) [PMID 36736316]; CDC37 (BioGRID) [PMID 16611982]; CDC42 (IntAct/BioGRID/HPRD) [PMID 9079650, 9305638, 25241761]; CHUK (BioGRID) [PMID 22547678]; CIT (BioGRID) [PMID 31586073]; CNTRL (IntAct/BioGRID) [PMID 20936779]; CNTROB (IntAct/BioGRID) [PMID 26496610]; DIXDC1 (HPRD) [PMID 15262978].
MAP3K4 interacts with DNAJC13 (BioGRID) [PMID 35271311]; FLNB (IntAct) [PMID 19270716]; GADD45A (IntAct/BioGRID/HPRD) [PMID 9827804, 12052864, 33961781]; GADD45B (IntAct/BioGRID/HPRD) [PMID 9827804, 12052864, 16256071, 28514442, 33961781]; GADD45G (IntAct/BioGRID/HPRD) [PMID 9827804, 12052864, 33961781]; GOLT1B (IntAct/BioGRID) [PMID 26496610]; GPR17 (BioGRID) [PMID 33961781]; GSK3B (BioGRID) [PMID 17726008]; HNF4A (BIND) [PMID 14988562]; HNRNPD (IntAct/BioGRID) [PMID 26496610]; INTS14 (IntAct/BioGRID) [PMID 26496610]; KIF21A (IntAct/BioGRID) [PMID 26496610]; KIF23 (IntAct/BioGRID) [PMID 26496610]; KIF7 (IntAct/BioGRID) [PMID 26496610]; MAGOH (IntAct/BioGRID) [PMID 26496610]; MAP2K1 (BioGRID/HPRD) [PMID 9841871]; MAP2K3 (BIND/IntAct/BioGRID/HPRD) [PMID 9841871, 15866172, 25241761]; MAP2K4 (BIND/BioGRID/HPRD) [PMID 9841871, 15866172]; MAP2K6 (BIND/IntAct/BioGRID/HPRD) [PMID 9841871, 12052864, 15866172, 16157600, 17726008, 25241761]; MAP2K7 (BioGRID) [PMID 15866172]; MAPK13 (IntAct/BioGRID/HPRD) [PMID 9841871, 25241761]; MAPK8 (IntAct/BioGRID) [PMID 21152872, 26496610]; MFHAS1 (IntAct/BioGRID) [PMID 29513927]; MIB1 (BioGRID) [PMID 35366894]; MYC (BIND) [PMID 12808131].
MAP3K4 interacts with NEDD1 (IntAct/BioGRID) [PMID 26496610]; PICK1 (IntAct) [PMID 31413325]; PLEKHA4 (BioGRID) [PMID 31091453]; POLR2F (IntAct/BioGRID) [PMID 26496610]; PRC1 (BioGRID) [PMID 31586073]; PTK2B (IntAct/HPRD) [PMID 15601262, 15881658]; PTPN11 (HPRD) [PMID 15601262]; PTPN6 (IntAct) [PMID 15601262]; RAC1 (BioGRID/HPRD) [PMID 9079650, 9305638]; RACGAP1 (HPRD) [PMID 9079650]; RACK1 (BioGRID) [PMID 36038948]; RAP1B (IntAct/BioGRID) [PMID 26496610]; RIPK2 (BioGRID) [PMID 21097508]; RPS25 (IntAct/BioGRID) [PMID 30021884]; RUNX2 (HPRD) [PMID 15262978]; S100B (BioGRID) [PMID 33961781]; SGTB (IntAct/BioGRID) [PMID 26496610]; SH3KBP1 (IntAct/BioGRID) [PMID 16256071, 20221403, 23085457]; SIGLECL1 (IntAct/BioGRID) [PMID 28514442, 33961781]; SIRT6 (BioGRID) [PMID 34244565]; SORT1 (IntAct/BioGRID) [PMID 26496610]; SPATA1 (IntAct/BioGRID) [PMID 28514442]; SRPRA (IntAct/BioGRID) [PMID 26496610]; SYNCRIP (IntAct/BioGRID) [PMID 26496610]; TAF1 (BIND) [PMID 12808131].
MAP3K4 interacts with TBK1 (IntAct) [PMID 29251827]; TPR (IntAct/BioGRID) [PMID 20936779]; TRAF4 (BioGRID/HPRD) [PMID 16157600, 21097508]; TRIM28 (BioGRID) [PMID 29955894]; TRIM67 (BioGRID) [PMID 36215168]; UBC (IntAct) [PMID 16256071]; USF1 (IntAct/BioGRID) [PMID 26496610]; VIRMA (BioGRID) [PMID 29507755]; YWHAZ (IntAct/BioGRID) [PMID 20936779]; ZFP36 (BioGRID) [PMID 20221403]; ZRANB1 (BioGRID) [PMID 35944360].
MAP3K4 is in a complex with AXIN1 (CORUM) [PMID 15262978]; DIXDC1 (CORUM) [PMID 15262978].